Organism: Mus musculus
Source: miEAA, GO Annotations indirect mature

microRNAs (10):
mmu-miR-1199-5p, mmu-miR-130a-3p, mmu-miR-142a-3p, mmu-miR-149-5p, mmu-miR-155-5p, mmu-miR-1896, mmu-miR-1934-5p, mmu-miR-24-3p, mmu-miR-301b-3p, mmu-miR-425-5p

microRNA set: interleukin-11 receptor activity (GO:0004921)
